Organism: Homo sapiens
Source: Harmonizome dataset Pathway Commons Protein-Protein Interactions
Set type: interacting protein
Association: protein-protein associations from low-throughput or high-throughput protein-protein interaction data
Measurement: association by data aggregation

Genes (144):
- GABBR1 (gamma-aminobutyric acid type B receptor subunit 1)
- GCN1 (GCN1 activator of EIF2AK4)
- SLA2 (Src like adaptor 2)
- DMD (dystrophin)
- LAT (linker for activation of T cells)
- ADRA1B (adrenoceptor alpha 1B)
- NCOA3 (nuclear receptor coactivator 3)
- ERBB2 (erb-b2 receptor tyrosine kinase 2)
- NPHS1 (NPHS1 adhesion molecule, nephrin)
- DCD (dermcidin)
- APOA1 (apolipoprotein A1)
- ST13 (ST13 Hsp70 interacting protein)
- CST3 (cystatin C)
- TTN (titin)
- FYN (FYN proto-oncogene, Src family tyrosine kinase)
- CRB1 (crumbs cell polarity complex component 1)
- SCAF1 (SR-related CTD associated factor 1)
- FGA (fibrinogen alpha chain)
- TTPAL (alpha tocopherol transfer protein like)
- PDZRN4 (PDZ domain containing ring finger 4)
- PLAG1 (PLAG1 zinc finger)
- KRT14 (keratin 14)
- PRSS3 (serine protease 3)
- KCNMA1 (potassium calcium-activated channel subfamily M alpha 1)
- PF4V1 (platelet factor 4 variant 1)
- OBSL1 (obscurin like cytoskeletal adaptor 1)
- SLC25A13 (solute carrier family 25 member 13)
- AGA (aspartylglucosaminidase)
- QTRT2 (queuine tRNA-ribosyltransferase accessory subunit 2)
- CLCA2 (chloride channel accessory 2)
- AP1M1 (adaptor related protein complex 1 subunit mu 1)
- CDC45 (cell division cycle 45)
- TRAPPC11 (trafficking protein particle complex subunit 11)
- SRC (SRC proto-oncogene, non-receptor tyrosine kinase)
- GJC2 (gap junction protein gamma 2)
- MYLK3 (myosin light chain kinase 3)
- AHSG (alpha 2-HS glycoprotein)
- DGKG (diacylglycerol kinase gamma)
- EXOC6 (exocyst complex component 6)
- DERL1 (derlin 1)
- SGO2 (shugoshin 2)
- KRT6B (keratin 6B)
- APOA4 (apolipoprotein A4)
- APOC3 (apolipoprotein C3)
- CACNA1I (calcium voltage-gated channel subunit alpha1 I)
- ITGB5 (integrin subunit beta 5)
- GFAP (glial fibrillary acidic protein)
- ATM (ATM serine/threonine kinase)
- OR3A2 (olfactory receptor family 3 subfamily A member 2)
- CROT (carnitine O-octanoyltransferase)
- JARID2 (jumonji and AT-rich interaction domain containing 2)
- SORBS3 (sorbin and SH3 domain containing 3)
- F2 (coagulation factor II, thrombin)
- TSC22D1 (TSC22 domain family member 1)
- FN1 (fibronectin 1)
- CHKB (choline kinase beta)
- OR8D2 (olfactory receptor family 8 subfamily D member 2)
- RESF1 (retroelement silencing factor 1)
- THRAP3 (thyroid hormone receptor associated protein 3)
- SLC1A5 (solute carrier family 1 member 5)
- DICER1 (dicer 1, ribonuclease III)
- TLN2 (talin 2)
- PDE4B (phosphodiesterase 4B)
- PLA2G4F (phospholipase A2 group IVF)
- GRAP2 (GRB2 related adaptor protein 2)
- APOC1 (apolipoprotein C1)
- CABLES1 (Cdk5 and Abl enzyme substrate 1)
- CFB (complement factor B)
- CSNK2B (casein kinase 2 beta)
- PHC3 (polyhomeotic homolog 3)
- CSNK2A1 (casein kinase 2 alpha 1)
- CAMTA1 (calmodulin binding transcription activator 1)
- CFD (complement factor D)
- IGDCC4 (immunoglobulin superfamily DCC subclass member 4)
- KLK3 (kallikrein related peptidase 3)
- GSN (gelsolin)
- CTNND2 (catenin delta 2)
- CDCP1 (CUB domain containing protein 1)
- SH3BP5 (SH3 domain binding protein 5)
- ATF7IP (activating transcription factor 7 interacting protein)
- KRT5 (keratin 5)
- C4A (complement C4A (Chido/Rodgers blood group))
- PCED1B (PC-esterase domain containing 1B)
- RYR2 (ryanodine receptor 2)
- LDB3 (LIM domain binding 3)
- PTPN1 (protein tyrosine phosphatase non-receptor type 1)
- PALB2 (partner and localizer of BRCA2)
- APOE (apolipoprotein E)
- PEG3 (paternally expressed 3)
- KRT13 (keratin 13)
- NLRC4 (NLR family CARD domain containing 4)
- DDB1 (damage specific DNA binding protein 1)
- F7 (coagulation factor VII)
- MYL4 (myosin light chain 4)
- KIAA0232 (KIAA0232)
- KRT6A (keratin 6A)
- HBA2 (hemoglobin subunit alpha 2)
- VKORC1 (vitamin K epoxide reductase complex subunit 1)
- FER (FER tyrosine kinase)
- ZNF232 (zinc finger protein 232)
- ERBB3 (erb-b2 receptor tyrosine kinase 3)
- CFH (complement factor H)
- KRT16 (keratin 16)
- ETF1 (eukaryotic translation termination factor 1)
- RANBP3 (RAN binding protein 3)
- ITIH1 (inter-alpha-trypsin inhibitor heavy chain 1)
- SMAD3 (SMAD family member 3)
- HP (haptoglobin)
- PRSS3P2 (PRSS3 pseudogene 2)
- RLF (RLF zinc finger)
- GARIN5B (golgi associated RAB2 interactor family member 5B)
- OR2T6 (olfactory receptor family 2 subfamily T member 6)
- APOC2 (apolipoprotein C2)
- APOA2 (apolipoprotein A2)
- RANBP2 (RAN binding protein 2)
- IGHG1 (immunoglobulin heavy constant gamma 1 (G1m marker))
- CTNND1 (catenin delta 1)
- SCN5A (sodium voltage-gated channel alpha subunit 5)
- IGKC (immunoglobulin kappa constant)
- TIAM1 (TIAM Rac1 associated GEF 1)
- CSNK2A2 (casein kinase 2 alpha 2)
- KRT10 (keratin 10)
- KRT9 (keratin 9)
- SACS (sacsin molecular chaperone)
- SPATA31A7 (SPATA31 subfamily A member 7)
- TTR (transthyretin)
- ERBB4 (erb-b2 receptor tyrosine kinase 4)
- ALB (albumin)
- SERPING1 (serpin family G member 1)
- SLC9A8 (solute carrier family 9 member A8)
- PPBP (pro-platelet basic protein)
- AMPD3 (adenosine monophosphate deaminase 3)
- ITGA2 (integrin subunit alpha 2)
- KRT1 (keratin 1)
- MIA2 (MIA SH3 domain ER export factor 2)
- SPAST (spastin)
- CEP44 (centrosomal protein 44)
- HPX (hemopexin)
- AP4E1 (adaptor related protein complex 4 subunit epsilon 1)
- UBC (ubiquitin C)
- ZNF292 (zinc finger protein 292)
- EGFR (epidermal growth factor receptor)
- SETX (senataxin)
- CNOT1 (CCR4-NOT transcription complex subunit 1)

Gene list: PCDH1
protocadherin 1. This gene belongs to the protocadherin subfamily within the cadherin superfamily. The encoded protein is a membrane protein found at cell-cell boundaries. It is involved in neural cell adhesion, suggesting a possible role in neuronal development. The protein includes an extracelllular region, containing 7 cadherin-like domains, a transmembrane region and a C-terminal cytoplasmic region. Cells expressing the protein showed cell aggregation activity. Alternative splicing occurs in this gene. [provided by RefSeq, Jul 2008] (NCBI Entrez Gene Database, 5097)
Link: http://www.ncbi.nlm.nih.gov/gene/5097
